GO0032000 positive regulation of fatty acid beta oxidation
Rattus norvegicus, miEAA, miRWalk GO mature

microRNAs (1):
- rno-miR-144-3p
